SENP5 (Homo sapiens): relations recorded in curated interaction databases

SENP5 interacts with ACTL6B (BioGRID) [PMID 33961781]; ASGR2 (BioGRID) [PMID 26186194]; B4GALT2 (BioGRID) [PMID 33961781]; CAMK2A (BioGRID) [PMID 33961781]; CAMK2D (IntAct/BioGRID) [PMID 28514442, 33961781]; CASQ2 (IntAct/BioGRID) [PMID 26186194, 28514442, 33961781]; CBX6 (BioGRID) [PMID 33961781]; CFTR (IntAct) [PMID 36012204]; DHDH (BioGRID) [PMID 33961781]; DKK3 (IntAct/BioGRID) [PMID 28514442, 33961781]; DNAJA2 (BioGRID) [PMID 33961781]; DNASE1L1 (BioGRID) [PMID 33961781]; EHMT2 (DIP) [PMID 27339988]; ELAVL1 (DIP) [PMID 27339988]; ELF4 (IntAct/BioGRID) [PMID 35140242]; ESR1 (IntAct) [PMID 21217774]; FBLN5 (BioGRID) [PMID 33961781]; FEM1B (BioGRID) [PMID 33961781]; FMOD (BioGRID) [PMID 33961781]; FTL (BioGRID) [PMID 33961781]; H2BC9 (IntAct/BioGRID) [PMID 30021884]; HCFC1 (BioGRID) [PMID 33961781]; HFE (BioGRID) [PMID 33961781]; ITLN1 (BioGRID) [PMID 33961781]; KRT40 (BioGRID) [PMID 33961781].
SENP5 interacts with LDLRAD1 (BioGRID) [PMID 33961781]; LOXL3 (IntAct/BioGRID) [PMID 28514442, 33961781]; LTBP2 (BioGRID) [PMID 33961781]; LURAP1 (BioGRID) [PMID 33961781]; MAGEA9 (BioGRID) [PMID 33961781]; MAGEA9B (BioGRID) [PMID 33961781]; MAPK8IP1 (IntAct/BioGRID) [PMID 28514442, 33961781]; MAPK8IP2 (BioGRID) [PMID 33961781]; MIS18A (IntAct/BioGRID) [PMID 28514442, 33961781]; NKX3-1 (IntAct/DIP) [PMID 27339988]; NOTCH2 (BioGRID) [PMID 33961781]; NPM1 (IntAct/BioGRID) [PMID 26186194, 28514442, 33961781, 35271311]; NPM3 (BioGRID) [PMID 33961781, 35271311]; NR3C1 (DIP) [PMID 27339988]; OCIAD2 (IntAct/BioGRID) [PMID 30021884]; OIT3 (BioGRID) [PMID 33961781]; PASK (BioGRID) [PMID 24778252]; PIPSL (BioGRID) [PMID 33961781]; PML (BioGRID) [PMID 34795231]; POLR2B (DIP) [PMID 27339988]; PROSER2 (BioGRID) [PMID 33961781]; PSME1 (BioGRID) [PMID 33961781]; RABGAP1 (BioGRID) [PMID 16608850]; RARA (BioGRID) [PMID 26186194, 28514442, 33961781, 35271311]; RHEX (BioGRID) [PMID 26186194].
SENP5 interacts with RNF113A (BioGRID) [PMID 35819319]; RNF2 (DIP) [PMID 27339988]; S100A2 (BioGRID) [PMID 33961781]; S100B (BioGRID) [PMID 33961781]; SKAP1 (BioGRID) [PMID 26186194]; SPOCK2 (BioGRID) [PMID 33961781]; SPRYD7 (BioGRID) [PMID 33961781]; SUMO2 (BioGRID) [PMID 16608850]; SUMO3 (BioGRID) [PMID 16608850]; TMEM79 (BioGRID) [PMID 32924931]; TOP1 (DIP) [PMID 27339988]; TP53 (BioGRID) [PMID 34591612]; TRIM52 (BioGRID) [PMID 33961781]; TUBA4A (BioGRID) [PMID 33961781]; ZCCHC7 (IntAct/BioGRID) [PMID 26186194, 28514442]; ZNF131 (BioGRID) [PMID 26841866]; ZNF333 (BioGRID) [PMID 33961781]; ZNF655 (DIP) [PMID 27339988]; ZNRD2 (IntAct/BioGRID) [PMID 28514442, 33961781].